Transcription factor: MAF (MAF bZIP transcription factor)
Organism: Homo sapiens
Source: TFLink, small- and large-scale evidence (part 2 of 4)

Targets, continued:
CPM, MIIP, PTER, PDE11A, FAM90A1, NQO1, CREBL2, NUDT16, IER3IP1, LGALS1, DHRS1, NFX1, NFRKB, SEC31A, GSDMB, TAB2, DPY19L1, ZCWPW2, PIGH, DNASE1L1, TMEM41A, PDK1, ADCK2, CCDC18, CSKMT,
PRDM1, LRRC47, EP300, FARS2, FAM149A, PAK1IP1, KLHDC2, IFI44, SLA2, EMB, TAF6, RACK1, FAM168A, ALG14, COQ2, ABL1, KNSTRN, RAD9A, ENDOV, PARP10, ITGB8, NUDT8, SOS1, ABHD13, SLBP,
SNN, SUPT5H, TRIM15, KPNA4, CNPY3, SPDYC, CFDP1, CCT5, RTL10, RGS9BP, PEPD, PHYKPL, ARHGAP32, USF2, NETO2, ATP2C1, FARP2, MFN1, ATAD5, AMACR, WDR93, RNF123, RPUSD2, SESN2, C22orf39,
ANKRA2, ATP13A4, PIEZO1, TMEM14A, ARL10, NME9, CCDC97, TMEM164, STK25, ZGPAT, NDFIP1, TASP1, CYP1A1, ENHO, RABGEF1, RABIF, COX6C, TRIR, SPPL3, ASB6, C1orf52, C1QTNF5, CAST, GOPC, TTLL1,
TMEM129, TOPBP1, TRIM8, EFL1, GDF5, PAFAH2, PPP1R13L, NUDT6, SH3GL1, FMR1, ZNF445, LRRC61, SPAG16, TOX4, SPTAN1, LYSMD3, IKZF1, MCRIP2, ATRX, PEX19, TNFRSF10B, ZNF181, MRPL24, CATSPERE, SGK1,
PIK3R6, GRWD1, C19orf44, TIGD2, GDF15, ITPKC, PLA2G4F, FAM24B, GALM, ANKRD9, DNAI1, ANKRD27, SLC39A9, WBP2NL, ACSM3, DNAI4, CATSPERD, KCNQ4, NCOA2, POM121L2, ERP27, SLC7A5, ATG2B, SNAP47, RECQL4,
DNAJC2, ACD, ABCD1, NAPG, ZNF788P, ABCA2, ATRAID, LRRC17, POMGNT2, CBX1, LCLAT1, RCC2, ZNF514, PNRC2, QPCT, ICAM3, LSM2, AHSA1, SLC25A46, FMO5, KLHL2, INTS14, SPATC1L, UBE2G1, ATP11A,
SETD9, MTERF2, NUCB1, HM13, PHLDA1, HMG20A, ADAM22, ATG9B, CPVL, OGFOD2, RALB, CSF2, ARL13B, TBCC, MRPS21, ATG3, MRPL11, SLC11A2, ELMO2, KBTBD4, AGO3, ZFP3, SMOX, CAB39, CDK10,
NPAT, C9orf78, SWSAP1, SLC27A3, PRELID2, FRMD5, FBXO8, ZNF821, PTPRM, TTC22, HCST, KLHL7, LMTK3, GRXCR2, SNRPA1, LIPT1, UGDH, EPHA10, MECP2, SYNCRIP, ATG2A, EMC2, ZNF551, CLDND1, HBP1,
PLA2G4C, EXOC3, ATL2, GFI1, SLMAP, SEC23IP, USP37, PWWP2A, CD81, SMIM29, FKBP15, CCDC12, AVL9, ZNF331, MBD2, HHLA2, TTLL12, CTXN1, UQCRC2, HARBI1, NR2C2, EFHC2, DZANK1, TBP, MDP1,
RBM22, SLC25A30, CDHR5, MLLT1, NMT2, SYCE2, MAPK14, SRPK1, SGK3, LYRM9, RNF34, HLX, JARID2, MTA3, CCNJL, TWNK, HYOU1, SIPA1L1, TNFRSF12A, DUSP10, PQBP1, ZNF202, ELP3, FNTB, MMAB,
UBE4B, CMC1, IL27RA, PHF12, TMX4, CDK5R2, ELOF1, PLPP1, ARHGAP22, CYP26A1, TRAV27, FTSJ1, COX19, SLC38A10, NEGR1, IGFL2, HAVCR2, EEF1D, ESPL1, MAST3, ZMYM4, WARS1, TFEB, CKLF-CMTM1, EFNB3,
CUL5, DOP1B, RAB3A, LRRC57, ROCK1, PPP2CB, IFNAR1, MLANA, ESRP2, PRPS1, GLB1L3, HEATR6, TLCD4, MAST1, PARD6B, CNIH2, TRAJ42, WFIKKN1, LYPD3, IL12RB2, NME3, EFCAB14, CNPY4, TTBK2, RNPC3,
ALKBH7, KPNA5, ZNF207, FNBP1, GANAB, CHM, ZNF141, AMZ2, TRAPPC4, ATG4A, DBN1, ZNF37A, XPO4, GRPEL1, DTNA, CCNC, ADAMTSL5, CFLAR, NIPA1, ACTL6A, PDE4C, TRABD, ARID1B, TCF12, SPECC1,
SPMIP8, RABGGTB, KANK3, EPC2, ZNF429, PALS1, MAGOH, CEP63, RGL4, ICE2, SMIM20, ERVK3-1, EXO1, MIB2, NUP205, CHTF18, PGM1, ATP13A2, CENPB, WDR81, CES4A, GPR148, RBM19, SLC16A6, RIT1,
TCF19, NAF1, BBC3, SH3BGRL, SEBOX, MOCS2, RNASE4, DHRS12, VCP, SLC35B3, SPRTN, SEMA4A, ESYT2, SLITRK3, MAF, CLASRP, ALKBH5, BRD3, EIF2AK1, SERP2, TSPO2, NENF, SSH2, STAG1, CCDC83,
CD6, UFM1, SRRM5, TBC1D19, NOTCH2, BSDC1, ALG11, ZNF268, RAB27A, RPL39L, SLC6A6, LCMT2, UBE2F, FGF21, CFAP126, TRAJ7, SRXN1, GPSM3, NDUFC1, TBCA, USP30, CAPN1, H2AC11, BEST1, PCBP1,
IMMP2L, BCL2L12, KCNN3, NEIL3, ZNF343, TLCD3A, ITPRIPL1, DEGS1, PRR13, ZNF787, SUPT4H1, ZNF557, ADCK5, FBXW9, KIAA1191, RETREG1, KDM1B, DNAJC17, EIF3H, BET1L, MAPKAPK3, RGS1, PHF2, ZIK1, BLM,
RGS2, DNAJC13, MRPS33, PURA, PBK, OAZ1, CYGB, RPS16, DCTN4, SLC22A23, ABCD3, ZBTB38, COPS6, PLXNB2, ZNF594, ATP5ME, PLPP4, AGPAT4, UQCR10, POLR2M, CACNB3, CDKN2D, FRA10AC1, SPAG9, GPR34,
ZNF107, MRPL2, DMAC2, SNX20, TREM2, ZMYM5, NCDN, HOMEZ, TAF1C, ITGB3BP, THRAP3, ANKRD55, PARD6A, TRAV13-2, NPM1, TSEN34, CDC42EP4, TRAPPC9, RBBP8, EPHX3, RFC5, RPS27, MED17, GNGT2, GPD1L,
ALDH2, SAMD9L, MAP2, CD320, POLR1F, ANKLE2, COQ9, GLTP, TCIM, PPP3CB, IDI1, ATXN7L3B, CFAP74, ZFYVE28, NPRL3, HPCAL4, SLC52A2, FAM177A1, GCNT1, SNX1, SBNO2, RBSN, D2HGDH, LCNL1, SLC25A19,
GJB2, KCNH8, HCFC1, MRPL27, MAN2A1, LTV1, PARP12, CCDC141, MCTP1, ECHDC2, VAMP7, SULT1A1, WDR12, SCUBE2, ERCC2, EIF2AK3, MEX3A, KANK1, FXYD2, ZDHHC13, SWI5, FASTK, SYNJ1, LAS1L, ZDHHC7,
MINPP1, IL7R, POFUT1, MFNG, ZFYVE9, EIF4A3, CTSH, ZBED11, CENPBD1P, TNNC1, ZNF302, MAMLD1, UCK1, PAIP2, MICAL2, PPFIA4, SYT2, CCDC91, COPG2, MVB12A, ZBTB9, MYO1C, GP1BB, ZRANB2, THYN1,
ACSBG1, KCNK7, PTMS, CLEC2D, PEX14, NOL10, TRAJ4, SAMD8, GNG13, DRC11, RPS6KA3, ZNF16, MON2, RBM27, RINT1, ENPP4, RAD23B, MKRN2, LTB, OGA, SCYL2, AP2M1, ZNHIT6, RMDN3, B4GALT5,
KBTBD3, RPL39, DENND4C, DOCK4, CFAP298-TCP10L, RSU1, BTN2A2, MFAP3L, KLHL27, LRP8, SUGT1, BLOC1S4, DNAJC9, LIG3, STK38, GAB3, NONO, PYURF, SARAF, CTSF, GAP43, CYSLTR2, YOD1, PRKCZ, TNPO2,
XPO6, CD69, TMX3, MIEF2, COL27A1, CKB, SFTA2, PCNP, HNRNPLL, EZH1, KDM2B, IER5L, GSK3B, PTPRB, SNX8, KIAA1328, AGAP3, FOXA1, FAT4, MSANTD2, YWHAH, RWDD2A, ZDHHC24, LZTFL1, IL10RA,
ERCC6L2, PAQR3, ATP6V1E2, DAB1, PIRT, DIPK2A, KARS1, LINC03040, SDE2, BRAT1, METRN, EPB41L2, BAG3, YPEL4, TARBP1, POMT1, JMJD4, METTL22, CFAP206, SHFL, DNAH11, FAM174B, S100A10, ALG5, HACL2,
ZBTB32, CLN6, RING1, DOCK2, ZNF677, YTHDF2, PSME3IP1, CNTFR, RPS8, SEH1L, MLEC, NFE2L3, HSD3B7, LMBR1L, ACAD8, SEC23A, PSMC5, NRARP, TSNAXIP1, RPL36A, LRRC34, IFT25, CREBRF, SETD1B, TMSB4X,
NICN1, BCAT2, TM9SF4, POPDC2, ARMC6, SLC2A6, SAMD15, UBR7, TUBGCP5, APOL1, TRPM2, ZC3H14, NT5DC3, ARHGAP40, BASP1, ZNF596, SETDB1, PTK6, NPRL2, TLR9, OTUD7A, HOXB3, SNX10, RBM43, NFYB,
MCL1, ZNF473, MTSS2, DEGS2, ARSB, DPH6, EPB41L5, FBXO5, WWC2, DMWD, ZNF664, CAMKV, MAGEH1, MAPK11, USP40, ZNF425, PCNX1, SHISA2, NBPF11, SLC25A53, TSPAN5, MOSPD2, SNRPD1, SH3YL1, NFIL3,
RPL41, RGS20, ARMC1, MYO1B, OSBPL2, OLFM1, RCCD1, ZNF175, RPSA, ANGEL2, CHADL, ZCCHC9, KLHDC3, RPL11, SENP5, ADAM12, TNFAIP8, FCSK, PYGO2, DMPK, ESPN, KRT16, TUBG1, OLFM2, TM7SF2,
RPS27L, DCP2, ZNF492, BAZ1B, PBDC1, GYPC, ZNF391, MCMBP, HSD17B7, TENT4A, TECPR1, AMPD3, MRPS22, PPP2R5E, RPS15A, DNAJC12, MAPK3, SLC6A7, SLC39A1, CACHD1, ZNF483, STRBP, SPRY1, ACVR1C, TRAV9-2,
SYNE2, EVA1B, FPGS, DHPS, CD3G, TSNARE1, SYS1, PRMT8, WNK4, SART3, SPSB4, CD86, SEC23B, SEC61A1, LMTK2, DDX11, ESCO2, C2orf69, RNF167, INPP5D, MRPL12, CRISP3, ABCG1, RCN2, TAMM41,
MAP1A, PTPDC1, RAB11FIP5, IFT22, AMD1, NUP35, DSTN, TRAF3IP3, RHBDF2, FAM156A, TAOK1, TRAJ16, LRRN1, PHF13, BOLA3, TNFSF13B, STAT1, CCDC106, SLU7, MRPS5, PIGZ, IL33R, ARIH2, ZNF75D, PIBF1,
YIPF4, RNMT, FIG4, RAD51C, MOB1B, ZHX1-C8orf76, STX7, ZNF766, EFNA2, ANKRD33, SLC4A5, NCOR2, FN3KRP, RELB, STT3B, KPNB1, SH3GLB1, CNP, CTF1, CARNS1, GALK2, C2CD4B, TNFRSF9, SKAP2, MPPE1,
ATP6AP2, ELMO1, APOLD1, ENO1, CALR, ZPLD1, FXN, PNPLA3, CAPN12, STAT4, STK10, NIT2, SOX12, TSPAN6, HPRT1, SORT1, MRPL35, NT5C3B, PJA2, SUSD2, PIGX, LENG1, IL2RA, CHRNB2, AASDH,
SP140, CDKN2AIP, KREMEN1, LOC402624, SCP2, ISOC2, KHNYN, SAMSN1, RIMS3, RUBCNL, ZNF776, SVBP, OCRL, ZNF709, CNTLN, RABEPK, ARRB2, RETREG2, DUS1L, UTP23, CFAP418, GALNT7, MISP3, RNFT1, NET1,
C15orf62, C9orf85, LTAP1, TIMM23, BARX1, UBQLN1, NLRC3, DRC9, SNX9, SMARCA2, SCAF11, NINL, RHOT2, PNO1, CCL5, SNRNP25, CDHR3, FAM174C, TSLIG3C, CDC6, ZFP41, HROB, ADPRS, DSTYK, RASD1,
MAP4K1, TRMT61A, FBP1, IREB2, THSD8, DR1, PRDM4, ZNF816, PDZD8, SPECC1L, IL18R1, NDFIP2, RAPGEF3, EMC3, NR1H3, ATP5F1B, GNAQ, NAA15, KASH5, ARRB1, TRIM17, PACRGL, HNRNPA0, SLC2A3, GIGYF2,
BICRA, MRM1, CCDC186, OSM, KCTD8, RBM39, CELSR3, RAMP1, MICU3, ANKS3, ATP5MC1, TRAJ49, ERRFI1, BTBD7, MIOS, SLC25A1, STX16-NPEPL1, ZNF568, OPA1, MALT1, NDUFC2, GLMP, SMARCC2, NHLRC1, ZBTB43,
SLC7A7, SELPLG, MAPK8IP1, MSTO1, COMMD3, PHLDB2, TMEM209, ING2, SSR1, MSLNL, ACOT9, MAX, OBI1, CAPZB, GNG5, CFAP276, TBC1D2, SMARCAD1, PHF21A, PBX2, GTF2B, AGL, WEE1, CAMK1, ASAP1,
MTMR1, SNRPE, PAFAH1B3, CDKN2A, ICAM4, RAB3GAP1, GINS3, FBXO32, BOD1, AOAH, STYXL1, CENPU, DYNLRB1, RDH13, WWTR1, TNNT1, HSP90AA1, LATS2, BCL2A1, SACK1B, POLL, CHST14, SAYSD1, EMC6, RNF220,
PRMT2, TNFSF10, TAF3, SYNPO2, EFCAB13, RBM25, FLT1, RAB40B, ST8SIA1, RSPH14, DCTPP1, SERTM2, NAGK, SKAP1, SLC1A6, ARNT, PIGG, TPRG1L, SH2D6, PIGO, JAK2, INTS6, GXYLT1, SNAP23, SESTD1,
PLEKHA8, PNP, C6orf47, LRIG3, NBPF19, LMBRD1, GSDME, USP14, METTL25, ARFGAP3, NELFE, SEC24B, SUZ12, TP53BP1, INCENP, DNAJC11, MBOAT2, SOX6, MROH6, PARVB, ITGAV, MAP3K1, GAL3ST4, TMEM138, WAC,
NR2C1, ITSN2, DLC1, RPUSD3, C1orf53, CCDC171, ASB16, PPIL3, COTL1, BAD, TRBV27, SAT2, OAZ2, AP2A2, UTP18, SLC31A1, SRSF4, RND1, FCHO2, BCL9L, TMEM44, SBDS, VAMP8, ZNF232, SMIM10,
SLCO5A1, MDGA1, ZBTB35, CRPPA, ZNF267, G3BP1, NRDE2, NOTCH4, RRP8, SEC24D, LYRM1, SAMD14, ECE2, KEAP1, PTH1R, NSL1, TMEM121, DHODH, FRYL, SEC62, RFC2, CFAP58, CCDC150, IL40, YTHDF1,
ITPKB, RUNX1, ETFB, SPHK1, THOC5, TRMT5, ADM, PBRM1, RBP5, TRPM8, RBM45, PCDHGB2, ANKZF1, EID3, PHACTR4, PDHX, TSPAN7, CLCN6, SEC22A, ARHGAP17, NEFH, WBP1, NUDCD2, ZNF460, ACAD9,
ZKSCAN8, XKRX, NIF3L1, ZNF558, MAGEE1, TTC23L, CEP95, STAMBP, CHAF1A, RNF4, MLLT10, GPAT3, TRADD, GNA12, EPS8L2, EXOC7, TRANK1, GOLIM4, NOD1, HPSE, TBC1D7, GRPEL2, MRPL3, G6PD, ADNP2,
DNAAF6, ZACN, TP53RK, DUSP3, NFATC4, TATDN1, ACOX1, SLC2A9, SLCO2B1, GPER1, ITM2A, KCNE2, MYBPC2, NUP188, RBL2, NAT9, MLX, AKAP9, FOXL2, TGM6, SFSWAP, NFATC2, PARP11, C18orf21, KBTBD13,
COX4I1, FGFR4, ERCC6, ZBTB37, ATP1A1, ADAT1, CIMIP2A, CALCOCO2, RIPOR2, PDP2, ZNF277, KLHL25, SYTL3, DPP8, SERGEF, EZR, AOC3, TMEM53, CNST, KLF7, TRAIP, SLC35E4, TLNRD1, KIF18A, TCEAL5,
DND1, ZNF487, RUVBL2, NGFR, TMEM150A, CHST7, PKM, UFC1, CTDSPL, UBL5, PMF1, DRC5, PTPN22, KIF1C, C8orf58, NGLY1, COA6, PTH2, RAD54L, DHRSX, ZNF546, PLK3, PAXX, CYP2U1, GPC1,
ZNF490, UBE3C, DSE, CREBBP, TRAF2, EHD3, ST3GAL5, ZNF814, HS3ST5, RGS3, SETD7, C8G, MCM6, SRRM2, KPTN, GALNT10, SLFN11, TRAJ25, TMEM232, LIF, PCDH15, ROMO1, PIPOX, FAM229B, EXTL2,
WWP2, IPO9, IFIT3, AXIN1, ZC3H18, TRAJ32, P2RX4, HNRNPUL2-BSCL2, MRPL37, PDIA4, MYO1A, ZNF326, CHRNB3, CFAP410, ZNF195, MAPK13, EIF1AD, GAS2L1, ALDH7A1, DCAF1, MEGF6, PPP2R5D, VEZF1, BCAT1, FGGY,
FIRRM, TCEA2, CITED4, ABI1, SSX2IP, IGDCC4, BBS4, SLC12A4, RAB5C, LRRC3C, ZNF737, SLC37A2, OGFRL1, SLC16A1, NOL9, CPNE3, ZDHHC21, ZNF397, SNX25, ZBTB5, GORASP1, TMEM245, DEPP1, TRIM35, CREB1,
GPAA1, SHARPIN, FNDC10, IARS2, FASN, GUSB, CLUL1, APBB2, TMEM131, AGO2, COA3, COG7, TRIP4, YWHAZ, PADI2, AKAP1, CREBZF, MMADHC, ZNF212, LRCH3, PKN1, SLC38A1, IL2RB, RIBC1, NCAM1,
NDUFB6, CASTOR3P, DONSON, AGA, SRF, PALB2, CENPT, HSPBP1, SELENOF, DNAAF11, IFNG, CDC37L1, TLCD3B, HSPA5, FIP1L1, QRICH1, BLMH, TTLL3, CRTC3, TFAP4, TRIM25, SCRIB, PIP5KL1, MRPS14, MATR3,
PSMG4, AMN, METTL9, SRSF3, ARHGAP23, KCNN1, TMEM8B, MOB3C, PSMD11, RBM44, TNIK, MBD6, PI4KA, STK16, XRRA1, C5orf52, PTCD1, GTF3C2, ORC5, CPNE1, HAT1, PIGY, RNF217, MBD5, PACSIN1,
ZNF264, SFXN2, BLOC1S3, GYG1, ZNF280B, CMTM7, P3H2, BMP6, ECPAS, YIF1A, FAM216A, CD40, ZNF311, NHLRC2, SNX5, KIR2DL1, CRHR1, GDPD3, SLC25A33, POU2F1, RWDD2B, SUN1, TRAJ1, WDR70, SF3B1,
CAPRIN2, NOD2, SAXO6, TBCEL, HPS1, GIMAP6, PNPO, ABCA13, LINS1, ZNF789, AP5S1, SUDS3, PLEKHH2, SDF2, EDEM3, KCNK6, C11orf96, DENND6A, GPSM2, NACA, ME1, PLA2G15, TBC1D32, GMPR2, NAB1,
PTBP2, C22orf23, SQOR, NDUFB10, GBA1, ERH, FBXO25, GATAD2B, BTBD3, HACD4, SAT1, C2orf42, CLUH, POLR3G, ZBTB18, IMPDH1, TONSL, KDM4C, ABCA9, MTAP, IRS1, SAMM50, XYLT2, ZNF26, MAD2L2,
VASH1, RAB11A, KRT15, CCDC127, WDPCP, SERF2, AP1AR, NBEAL1, ETF1, AIDA, CISD3, EHHADH, SIMC1, CDCA2, TBL2, FOXS1, RUNX2, PAAF1, RBBP6, MAPRE1, ATF7-NPFF, SLC34A3, SSC4D, PDE4D, INTS3,
MEMO1, RELL1, TBATA, RAB43, ATP10D, TLR6, CPS1, GRAMD2A, SERPINI1, CRYZL1, HTD2, GPR137B, SLC6A8, PSMD12, MIPEP, CTBP1, NPM3, SRRD, POLE2, NAA80, FBXO36, RECQL, TPK1, ATF6B, YPEL1,
LMAN1L, NAP1L1, STX2, POR, RRS1, AKT3, INPP5F, ASXL2, PALD1, LASP1, PSMB3, PLPP2, TADA1, NUDT3, USPL1, PIAS1, USB1, HMCES, LRRC14, CMTM3, CCDC42, ZNF43, HS6ST1, TEP1, DHX35,
MRPS16, POLR1E, MT-CO3, SEL1L, DTX2, KCTD11, SMC2, CCNYL1, FBXW5, RBM3, EDA, MTHFD1, FANCE, ZMYM3, B3GLCT, PPP3CC, GPATCH2L, NTRK1, ARRDC2, GALR3, ZNF813, PCSK6, ERCC6L, ATF6, CD4,
RYBP, MT-ATP6, PRKCG, DNAAF9, MAEA, SMAD6, ILF2, NXF1, PEX5L, DDX3X, ADCY7, BIRC5, STX5, IFIH1, CYB5R5, ESF1, OFD1, CLP1, APOA1, ZSWIM7, ZNF793, EXOC8, SLX4IP, EPHX2, PAPOLA,
CDS1, BEX4, PLA2G4B, ROPN1L, OTUD4, CCDC196, CKLF, LRRFIP2, CYTH4, ANKRD33B, ZNF32, SH3PXD2A, CTNNBL1, ADORA2B, SMC1A, MBIP, TM9SF2, CRELD1, KLHDC10, TSPAN15, AKT1S1, NDUFA2, SC5D, TMEM45B, SPATA31G1,
PUS10, MYL12B, AP2A1, C20orf96, SUGP1, SPG11, GATAD2A, CWF19L1, SAR1A, TUBB4A, TNFRSF25, HCFC1R1, BCORL1, AKAP17A, ANXA6, MTMR14, ARMCX6, FBXO42, WDR77, NDST2, ZC3H11A, MASTL, NAPEPLD, CAMK1G, P2RX5,
RPS18, PTDSS2, SEC11A, PROSER2, COMMD5, INO80C, ARSL, EBNA1BP2, FNDC5, RRAGC, NUBP2, L3MBTL3, RND2, GNAI2, SLC25A44, PTBP1, PON2, MED13L, CAMLG, HECTD4, ZBED8L, LIPT2, RETSAT, EFNA1, UBXN2A,
SELENOM, DNAJC16, TGFB3, TSTD1, TMEM183A, RPF1, VMA12, GAREM2, MED16, APOBEC3F, CCDC157, DNAJC5, LRRC37B, MYLIP, LLGL2, AP3S2, LSM8, WNT2B, UGCG, NIPA2, CCDC85B, PRR12, ZNF90, TTC39C, TMEM147,
DHRS7B, LIG1, ELFN2, ACSF3, ATF7, GLI3, IFIT5, MTM1, MSI2, CUL4A, GNL3, BBX, FANCI, CCNB1, NKRF, CDIN1, TMEM95, RNF122, MTX2, DDX3Y, TRPV3, EML3, EBF4, CDIP1, FNBP4,
CHST11, COX7C, PTEN, PLCXD2, ARIH2OS, SOWAHC, GPR160, CFAP61, SERHL2, ZCCHC10, INO80B-WBP1, SPICE1, MX2, RAP2A, RRP1B, MANBAL, ABTB2, DPY30, LOC441493, APPBP2, PDHA1, LRRC45, ZFC3H1, PHACTR2, VPS37D,
POLI, NDUFS7, ZNF525, REEP5, BLTP3B, RIOK1, STXBP1, PODXL, TSR1, POU2AF1, CD19, SNRPB, GVQW3, SDHAF3, SMS, CLDND2, NTMT1, LDHC, STT3A, GALNT6, AP4S1, KY, MAGED1, ZNF316, DIP2B,
ZNF79, CD47, CETN3, SENP1, ERBIN, TM6SF1, SPMAP2L, GPR146, MARS2, VWCE, USP36, TBK1, SLC50A1, DCLRE1C, NAPA, TBL1XR1, MMRN2, TRAV16, HNRNPH1, FDPS, TMEM256, RRM1, CD5, SLC9A8, TMEM141,
SEC16B, MPST, LPAR2, DIS3L, FN1, NDUFA9, FRMD4B, ATP5F1D, ZFP1, CACNA1A, DARS1, CLCN7, PLEKHG3, PAK4, H2AC14, MYADM, POFUT2, RDH11, NFIB, DLL1, NAV3, GPR84, NCOA5, ERGIC2, HELLS,
RNPEPL1, MTFR1L, ITPKA, DCBLD2, THY1, ADA, RPL23, DDB1, VKORC1, PSD3, ERICH6, ZFTRAF1, HCN3, LARP4, BMF, SERINC4, CERS2, ARTN, USP34, MT1X, DDX1, SERTAD1, ANKRD42, KIF3B, OSBPL7,
PDE7A, EEF1AKMT3, ATP5PB, SP4, DCP1A, QDPR, RILPL2, PSMA5, PSMB8, PLEKHB1, PAPLN, CORO7, TPRA1, AFTPH, MYCL, ERC1, PIK3AP1, YTHDF3, RAB27B, ITGAE, MTCL2, RANGRF, LGALS9, EPHA2, CCDC192,
ZBED6, RTP5, RAD21L1, PPID, HASPIN, H1-3, IL3RA, C6orf120, TRIM27, ZNF304, DDB2, CH25H, TGFBR3L, CLK4, HINT1, CRCP, SASS6, TMEM97, PEX11A, POT1, HRH1, CFAP299, GGCT, RAG1, CDC25C,
TUBB, DRG2, SPART, HES6, ZNF667, NHERF2, TRAJ24, LYPLA1, ST3GAL2, DUSP28, N4BP2L1, CRISPLD2, CLIP4, TENT5C, TAF2, ZFP69, CDKAL1, STRN4, SLC16A9, PTGR1, CCDC174, LYL1, LETM2, HIGD1A, TMPRSS13,
NUP160, MESD, SLC10A3, GOSR2, NARS2, CAPZA1, IBTK, FBXO34, DNAJB5, TCAP, AHI1, POLR2D, COPB2, ISCU, USP12, GIGYF1, MFF, VAMP1, CCDC30, ZNF106, ZNF684, PIP4K2A, KLHL11, H2BC11, CAMKMT,
RPL7A, CCSER2, GLIPR1, FKBPL, NUDT17, SNAPC5, MIR1915HG, ZKSCAN7, MKLN1, DSCC1, PPP1R2, CCNP, SEPTIN3, FOXA3, PPIG, ZNF428, TBL3, JAK1, TUBGCP4, CSTF1, AKTIP, PPP1R15A, CPLANE1, TAF1A, EIF3D,
CBY2, NFATC3, HYI, LRRC74B, PRELID3A, GADD45A, TAF5, DUSP7, TBC1D12, MORC4, KLHL28, CAMTA2, CLEC11A, CCT4, ZSCAN5A, DENND6B, COG6, MYO18A, NR1I2, RBM5, KPNA3, USP47, CENATAC, LOC730098, LRBA,
DUSP13B, SETD4, TNFRSF14, TTLL10, C3AR1, ATP6V1D, FBXO4, MRTFB, ST6GALNAC6, IPO5, TWF1, PEX3, SCAF1, SLC25A16, FYB1, PIGS, PIP4K2C, RPS10-NUDT3, CNN2, HELQ, GALNT4, FUNDC2, GDPGP1, PPA1, SP100,
ATRIP, RAET1L, MEIG1, PVALEF, CCR1, ARPC2, CNTRL, YBEY, UVRAG, PIAS2, GAB2, DNAJB2, SCAMP3, PPFIBP1, UBL7, RTN4IP1, TIMM44, EIF2B2, NQO2, MRPS12, NMNAT1, ADAM15, AK9, MT-ND4L, MTMR3,
JAM3, HTRA2, ABCB6, MTFR1, RTN4RL2, RIC8B, SLC75A1, NXPE3, TRIM16L, SRSF2, CHD1, TNNT2, DRG1, DNAJA1, TMEM18, ATXN2L, TMEM134, CCNB3, SLC16A11, PGGT1B, TMEM39B, GMIP, BAZ2B, VPS29, TOP1MT,
STC2, EEF1AKMT2, MICU2, TBL1X, ZFAT, ISCA1, PDCD11, USP35, RRAD, MTG1, SV2A, ETAA1, SLC26A6, AKIP1, CCNE1, PSD4, DEPDC1B, MXD4, UBQLN4, STK38L, ACAT1, ABAT, RAB9A, PDE6D, FAM47E,
GDA, XRCC6, SNRK, EVI2B, PDSS1, EEF1E1, ZNF614, MIA2, KMT2D, EIF4E2, MOB4, ZNF613, NSD1, UBE2T, ALDH5A1, MYO1E, MFRP, RHOH, SQSTM1, FBRSL1, IVD, TNFRSF6B, NBL1, SLC39A11, MAFK,
LYSMD1, COPZ1, ANKMY2, CSTF3, TNFRSF1B, P3H1, AURKA, SRSF8, ARL5A, SASH1, POGLUT2, RASSF5, PYGL, PLAGL2, ZNF687, AKNA, SMC6, GLA, SMCR8, ABHD18, BIN2, BIRC6, TMLHE, PLD3, MED26,
STAU1, SPTBN5, DYNC1LI1, FBXO45, KCTD18, CCDC124, KCNIP2, PRR15, SMIM12, PLK4, KBTBD11, HDAC2, RMI2, SMC3, PLEKHA2, CHURC1-FNTB, PHB1, SPINDOC, NDUFA8, PPP1R11, PFDN2, VEGFA, ZBTB6, PNKD, CARD19,
ING3, TBC1D4, DAPP1, PDIA3, SENP2, SOD1, GAR1, HES1, JAK3, NDUFAF8, HLA-B, SYNE4, STK26, TINCR, PRMT6, KCNH2, RPS6KA5, SAMD3, RUNDC3A, PPP2R2A, SPMIP4, HSD17B14, PCDHGB3, MAPKAPK5, PLEKHO2,
ID3, AVIL, PTGES3, ISG20, RPS6, H1-10, NUDT2, GABARAP, ZNF592, ZCCHC24, PET117, RORA, RBM41, NEDD4L, DPP7, SEMA7A, DNAAF19, TERT, ATF1, TSLP, SRGN, AFG3L2, GIMAP1-GIMAP5, PFAS, PRH1,
LZTS3, NXT1, TIMELESS, SHCBP1, YIPF3, SNRPF, SNX29, CAB39L, YBX2, CCDC47, IFFO1, SOCS5, RNF13, HTATIP2, OTUD5, SHBG, ZFP91, DESI2, ARID5B, WBP11, SREBF2, DRD4, MSC, ZNF512B, CEP89,
MTUS1, ELMOD2, GTF2I, ZDHHC5, LGALS8, ANTXRL, ZNF547, AQP6, WDR7, NEDD8-MDP1, UFL1, TMEM208, HSD17B4, FHIT, MYL12A, MTHFD2L, MRPL58, OS9, TYMS, ITGB5, SETD2, NHERF1, PPP1R21, SLCO4C1, COX7A2,
IFT54, CKAP2, ATG10, ARF4, FAM86B1, ARMC9, UPRT, POGLUT1, FTL, SH2B3, GARS1, CS, SPRYD4, LMNA, GNL1, DNMT3A, ZNF792, ZNF17, SDK1, TG, IFT70A, NRXN2, ANKMY1, STK33, ITFG2,
ENOX2, MTCH2, ACYP2, C1orf216, FKBP3, LMBRD2, ZC3HAV1, L3HYPDH, AMPH, NIPSNAP1, ZNF224, PPM1G, SLC27A5, CUX1, PLEKHG2, INTS1, EIF5A2, HRNR, ERICH1, NARF, KCNT1, NDC80, TRAPPC11, ATP6V1G2, CDK11B,
TJP2, CEP15, IRF1, PDGFD, TKFC, FBXO11, POC1B, C6orf89, GADD45B, ZNF436, GDAP1, SYT11, HELZ, PLEKHM3, HSD17B12, TNNC2, RIPOR1, CALR3, CAP1, GNPAT, ETV5, ZNF837, HMGCR, PCMTD1, GOLGA1,
COX6A1, NUDT9, TVP23B, ADD3, ATP2A3, USP44, BFAR, TOGARAM1, SLC35E2A, MMACHC, FXYD7, LMO2, CCDC61, PRKRA, BMPR1A, GLO1, AP3M1, COQ6, SLC24A4, PPM1K, ERCC1, NFKBIA, COX17, KIF20A, ERI1,
BSG, ARHGEF9, SNRPB2, FAM81A, KIF14, ZNF844, ELOB, CFAP68, RIF1, PARN, TBC1D1, HDGFL2, PURB, TRIM7, ZNF746, UBXN6, PRRT1, ZNF582, CALML4, RABL3, PRKCH, NUS1, NABP2, PRMT9, USE1,
PDE5A, RNF135, FOXJ3, RAC3, RASAL2, WDR3, CSK, GMFB, ITGA7, ERICH6B, TFDP1, TXNL4B, BIVM, TNFAIP2, RNF44, MYNN, BRIX1, NEK7, ENTPD2, DIS3, PIK3R2, GADD45GIP1, ERP44, EBAG9, SCLY,
TMEM14B, BRICD5, PCF11, H3C15, CFAP210, MID2, RIPK3, RHCE, CRTC1, KIF5C, WDR97, ZKSCAN3, CYB5D2, MSMP, LRIG1, BEST3, RRM2, PSMD13, GDE1, MAP3K12, DUSP19, MZT2B, SLC47A2, TRAV30, SCNM1,
TMEM132E, TEDC1, ACER3, PYCR2, ZNF513, DNAH1, NASP, ZNF721, RBM4B, OTUB2, LZIC, MCRS1, LSM10, A1BG, COASY, FBRS, CCDC28A-AS1, EIF2S1, IKZF4, ZNF691, TOMM40L, PIGP, ARL2, TBC1D10A, MUS81,
KLF10, HMGXB4, PIF1, PIK3C2B, MAP3K8, DOCK5, IL1R1, NADK2, ESM1, PARPBP, CNGA4, NABP1, BCL2L11, FBXO43, LPCAT3, SCGB2B2, MELK, SH2D3A, MRPS26, CEP70, EMP1, TOMM70, EEF1AKMT4, PIM2, ZNF579,
KCNQ5, ACKR3, SLC25A15, PGBD2, RFWD3, COX14, DIMT1, DEPDC4, ACTR5, SLC35A5, GTPBP1, DOK2, RAN, MOB3A, PIGU, PTP4A2, NCBP3, BTBD19, CENPS, CHMP3, CIT, DDX49, DCUN1D4, KIAA0586, EPGN,
ERMAP, ZNF680, ZNF12, FKBP14, ING1, ZNF250, TMEM278, RPL38, BRD4, HOXB9, SNED1, TAF8, ELL3, SUSD3, TRAPPC2, RUMY1, ARL17A, SMG7, C2CD2, EPS8, RPS5, HINT3, FAM149B1, ACACA, UTP4,
RASGRP1, CXCR4, SGSM2, TTC12, ZNF507, MAP7D3, CRNKL1, RPL36A-HNRNPH2, EIF3J, LRRC8C, HNRNPUL1, TRIM73, HNRNPH3, PARP15, APC2, ECHDC1, RBMX, IFIT2, ITGB2, DPM2, CHCT1, TFRC, ALKBH4, SHKBP1, TRPA1,
KDELR1, UBE2L6, TRIQK, CD68, TMEM128, SEC14L5, TAC4, GNPTAB, CTU2, CMBL, WDR27, TMEM135, INSR, ARC, DCUN1D3, PEAK3, DLD, RPL29, NHEJ1, ZBTB47, FOXO1, SIGIRR, FITM2, ANKRD18A, NKG7,
HDAC8, PDAP1, DGKZ, FAR2, SSRP1, USP42, GPS1, FBXO39, CCDC194, C19orf73, ERCC4, TC2N, PFKFB3, LRRFIP1, ELL2, RAB10, EI24, SEMA3G, C1QTNF12, ZNF570, AAR2, ZNF7, CEP41, PRAG1, MICB,
TSTD2, ZNF385A, ABCC5, DNAJB12, ZNF384, MYH11, THAP5, EXOSC9, HYLS1, LCP2, PPP4R1, DOK3, OVCA2, SCYL3, BAG2, CDYL2, YIPF6, BKGD, NKD1, CCNH, MPLKIP, HIGD2B, DPEP2NB, HAUS2, SPTBN1,
CALN1, SNRNP40, FOXD1, DYRK1B, PHPT1, GRK4, DTX3, MRPL52, ALCAM, KDELR3, UBXN7, BARD1, SESN3, ZG16B, SRSF9, XPO5, NRL, LAP3, GPNMB, SRI, HSD11B1, KRCC1, RP2, CSTB, RPS6KA2,
SAR1B, GRAP2, RUBCN, WDR55, PTGR2, FILIP1L, FSCN2, PEMT, CFAP99, LIMA1, NAV2, DROSHA, FES, MRTFA, TIMM17B, PRICKLE3, MEGF9, APOO, FZR1, TRGV2, IL20RB, ATP1B1, TECR, COX8A, IL17RC,
RPL22, SIK2, NCOA7, ALDH1L2, TOP3A, ZNF879, EMG1, TRBV20-1, ZBTB3, SIDT2, TRAJ10, CHD6, REEP3, DTWD2, GOLGB1, TPGS1, DNAI3, ZNF559, C2orf68, CCDC175, IFI27L1, ANKRD37, DEXI, CSRNP1, ABCB10,
PIGB, NDOR1, DICER1, SMARCA4, ZSWIM2, SRCAP, DEDD2, F3, CFAP157, ZNF354C, WASL, TSPAN9, JUNB, MGAT4A, SNX12, OARD1, SLC25A40, ASL, HSD17B8, EPM2A, TRBV30, FAM120AOS, MYO9A, KCTD3, DLX2,
PTPN7, ACY1, MARCHF6, KCNJ10, GPANK1, RPL9, EEIG2, CXCR3, MRPL55, DCTN2, SFMBT1, HNRNPA1, BEAN1, GCLM, PPY, SUN2, AK3, RPL18, UMAD1, TCAF2C, SPCS2, COA1, TK1, SOAT2, ZNF749,
PPP1R8, TNR, NEURL3, FBXO24, VHL, ATP1A3, ST3GAL6, CBL, POLK, SEC13, GABPA, SAPCD2, TMEM203, SLA, CFAP69, NEK10, CRY1, SLC35A2, SFXN1, FNIP1, PRORP, STXBP2, OSBP, H2AC21, SPAG5,
KIFC3, QSOX2, CHEK1, RYK, GPRIN3, PDF, USP49, APBA2, RIIAD1, GPR132, GOSR1, TVP23C, PHTF1, ATAD2B, TECPR2, RPS25, KLHL32, PLA2G12A, CPLX2, ABCF1, PTPMT1, SNU13, KIF17, SLC60A2, IFNAR2,
SLC22A11, RAB17, SNIP1, CRYGS, TAB1, CCT2, STX18, DDX42, UBE2L5, SLC67A2, ASB1, E2F3, PTDSS1, SCAI, KIF21A, SNX32, ANKRD49, TLE4, ZNF609, CCDC81, ZNF678, STAU2, ROR1, SSPOP, UBA1,
PLSCR2, ELOC, ALDH16A1, CFAP20, USP54, PRXL2B, PLCB1, LGALS3BP, FAM180B, MAGEF1, ANGPTL5, PRKCI, CCDC90B, PTPN6, COMMD7, OSBPL8, CCL25, CNN1, CENPA, INPPL1, SPMIP6, TOLLIP, RGS10, BRI3, ARHGAP19,
ARPC3, APOL2, NKIRAS1, EMID1, ALDOA, C21orf91, RTL8A, MICALL2, NAXD, ARL5B, SZT2, INSL3, BACE2, ZNF256, TAS1R3, NTN3, GJC2, LSM14B, DDX55, GSTM1, SCAND3, CNKSR2, FCF1, ZBTB44, KCTD1,
SLC25A27, MFSD11, SAXO1, ALKBH3, MPV17L2, DNAJC1, SPAST, PGM2L1, BST2, GOLGA7, SNX19, NUFIP1, EPS15L1, PPP4C, ZNF318, SLIRP-OT1, MAU2, ERAP1, GLRX3, COPS9, MPZ, PHKG1, TLR5, SLC25A45, ZNF519,
PRKCD, ZNF296, TRAJ50, ZNRF3, ANXA11, RSBN1L, C12orf42, TMEM62, HILPDA, SLC25A36, FGD6, NUP85, M6PR, CCT7, TMCC2, SFXN3, GTF2E1, JADE1, NTAQ1, ATG16L1, FBF1, ZNF394, ITFG1, PTGER4, RTN2,
FAM117B, DNAJA2, CCT8, GCSH, APEH, YTHDC2, TRIM23, BLCAP, CFAP73, STING1, BRD1, CEP131, PFDN4, IGHMBP2, EFHB, C1orf21, C2, MLST8, CEP43, COL9A3, SLC25A5, SPAG4, BCS1L, RNF169, POM121C,
C1QL3, CFAP298, SAP18, RTP1, MTX3, MTMR4, CAGE1, UBE2G2, MVB12B, EYS, FOXK2, NANP, ARL1, GTF3C1, SSBP2, REV3L, PI4K2A, TSR3, ABRAXAS1, TRNAU1AP, PLK2, MROH1, ZNF544, SELL, CCSAP,
FAM107A, RIDA, SHLD1, AAMP, CTR9, GRB2, TARS2, SLC8B1, RFT1, ECT2, SIPA1, MED15, LRP10, STEAP1, IPPK, GBE1, IQCH, CCDC117, SMAD7, KCTD9, BLTP1, PIERCE2, CLN8, WASF3, PRPF6,
DCLRE1A, PTF1A, DYNLT1, NLE1, NFKB2, LUZP6, PNN, PNISR, XKR5, UEVLD, ITSN1, ZFP82, ELAVL1, NAB2, LRRC8D, HSBP1, GNS, DDX19A, FBH1, TSPYL4, ST6GAL1, CLDN6, HDAC6, TMEM92, MSL3,
CRY2, GPX5, MAN1C1, CLCN2, SYN2, FSD1, GPCPD1, AKAP8L, ZRANB3, CARINH, GRM2, LEMD2, CTDNEP1, ZNF432, TMEM131L, RASSF2, FAM234A, SLC17A7, FOCAD, FAM13B, FAM131C, RNF126, SNURF, SNAI3, PPP1R3E,
YARS2, KRABD4, FYTTD1, CDK17, SOHLH1, DNAJB11, CPLX3, KLHL40, MGP, CDCA3, RRP36, KMT5C, MYL5, ZNF624, IPO13, AUP1, DGLUCY, C1QTNF1, PMPCA, AVPR2, SH3TC1, HUS1, KHDC1, NUBP1, DUS3L,
TMEM177, MIA3, NUB1, UNC50, C1orf162, TTC4, MSANTD4, ACTG1, ETFDH, TTC3, GPX7, F2R, ALDOC, ANXA2R, WRN, STPG2, AGBL3, TRMT11, TBC1D10B, ZBTB26, STOML1, SSB, TOP6BL, EP400P1, DHRS13,
POLR2I, TMEM126A, SHF, FA2H, LSM4, ARF3, GPI, HTR2B, FXYD5, RNF151, C1GALT1, ELF4, ZSWIM8, ZNF251, GPR3, FAM120B, TOR1A, RPS4X, DHX15, DERL2, DPP3, TEFM, VASN, PTGFR, MRC2,
RNF225, USP31, SLC38A9, SLC39A4, HSDL1, PHF19, GNL2, BABAM1, CBFA2T3, SELENOK, DLK2, PSPC1, MFSD1, TMEM161A, KCNQ2, PRKD2, ACOXL, ITM2C, MPC2, CNOT10, RHOT1, CCM2, MAP2K1, DPP4, STAG2
